Organism: Ciona intestinalis
Source: singleCellBase
Tissue: Notochord

Markers, PMID 31292549 (2):
- meis (transcription factor protein)
- Ptf1a

Cell type: Coronet cells, Notochord
Papers: Comprehensive single-cell transcriptome lineages of a proto-vertebrate
